# trichohepatoenteric syndrome 2

Organism: Homo sapiens
Source: Rat Genome Database disease ontology annotations
Evidence codes: IAGP association of genotype and phenotype

A trichohepatoenteric syndrome that has material basis in homozygous or compound heterozygous mutation in the SKIV2L gene on chromosome 6p21.33.

Genes annotated directly (1):
- SKIC2 (SKI2 subunit of superkiller complex): IAGP from ClinVar; IAGP from OMIM; IAGP from ClinVar PMID:16199547; 5 more

Identifier: DOID:0111416
Synonyms: SKIC2 & SKIV2L-RELATED DISORDERS; SKIC2-RELATED CONDITION; THES2
Parent terms: is a trichohepatoenteric syndrome
